# Pulsatile Tinnitus

Organism: Homo sapiens
Source: Harmonizome dataset DisGeNET Gene-Disease Associations
Set type: disease
Association: gene-disease associations curated from genetic association studies
Measurement: genetic association by data aggregation from genome-wide association and other genetic association studies

Pulsatile tinnitus is generally classified a kind of objective tinnitus, meaning that it is not only audible to the patient but also to the examiner on auscultation of the auditory canal and/or of surrounding structures with use of an auscultation tube or stethoscope. Usually, pulsatile tinnitus is heard as a lower pitched thumping or booming, a rougher blowing sound which is coincidental with respiration, or as a clicking, higher pitched rhythmic sensation. Pulsatile tinnitus may be associated with vascular abnormalities such as arterioevenous shunts or glomus tumors or the jugular vein, arterial bruits related to a high-riding carotid artery (close to the auditory areas) or carotid stenosis, or venous abnormalities such as a dehiscent jugular bulb or to hypertension. Finally, in some patients, mechanical abnormalities such a spatulous eustachian tubes, palatomyoclonus (small spasms of muscles in the soft palate area), or idiopathic stapedial muscle spasm may represent the underlying cause of pulsatile tinnitus. (Human Phenotype Ontology, HP_0008629)

Genes (20):
- CSF2 (colony stimulating factor 2)
- MDH2 (malate dehydrogenase 2)
- FH (fumarate hydratase)
- DLST (dihydrolipoamide S-succinyltransferase)
- NT5E (5'-nucleotidase ecto)
- TMEM127 (transmembrane protein 127)
- SLC25A11 (solute carrier family 25 member 11)
- SDHAF2 (succinate dehydrogenase complex assembly factor 2)
- RET (ret proto-oncogene)
- SDHD (succinate dehydrogenase complex subunit D)
- EMD (emerin)
- VHL (von Hippel-Lindau tumor suppressor)
- SDHB (succinate dehydrogenase complex iron sulfur subunit B)
- KIF1B (kinesin family member 1B)
- IFNA2 (interferon alpha 2)
- PCYT1A (phosphate cytidylyltransferase 1A, choline)
- SDHA (succinate dehydrogenase complex flavoprotein subunit A)
- MAX (MYC associated transcriptional regulator X)
- LAMC2 (laminin subunit gamma 2)
- SDHC (succinate dehydrogenase complex subunit C)

Link: https://www.disgenet.org/browser/0/1/0/C0751559
